Disease: Meckel syndrome 3
Species: Xenopus tropicalis
Database: Alliance of Genome Resources disease annotations
Description: A Meckel syndrome that has material basis in an autosomal recessive mutation of the TMEM67 gene on chromosome 8q22.1.
Identifier: DOID:0070117
Synonyms: Meckel-Gruber Syndrome, Type 3; Meckel syndrome type 3; MKS3
Parent terms: is a Meckel syndrome; is a polycystic kidney disease; is a Encephalocele; is a Ciliary Motility Disorders
Evidence codes: IEA electronic annotation

Associated genes (1):
- tmem67 (transmembrane protein 67): implicated via orthology, IEA based on TMEM67 (Hsa), Tmem67 (Rno), tmem67 (Dre)
